L-655,708
Homo sapiens, Probes & Drugs

Targets (9):
- GABRA5 (gamma-aminobutyric acid type A receptor subunit alpha5): biochemical pActivity 9.35
- GABRA1 (gamma-aminobutyric acid type A receptor subunit alpha1): biochemical pActivity 7.31; cellular pActivity 7.34
- GABRA3 (gamma-aminobutyric acid type A receptor subunit alpha3): biochemical pActivity 7.68
- GABRB3 (gamma-aminobutyric acid type A receptor subunit beta3): biochemical pActivity 7.31; cellular pActivity 7.34
- GABRA2 (gamma-aminobutyric acid type A receptor subunit alpha2): biochemical pActivity 7.56; cellular pActivity 7.65
- GABRA6 (gamma-aminobutyric acid type A receptor subunit alpha6): biochemical pActivity 7.08; cellular pActivity 7.08
- GABRG2 (gamma-aminobutyric acid type A receptor subunit gamma2): biochemical pActivity 7.31; cellular pActivity 7.34
- PMP22 (peripheral myelin protein 22): biochemical pActivity 4.12
- LMNA (lamin A/C): biochemical pActivity 8.49
